# dilated cardiomyopathy 1EE

Organism: Drosophila melanogaster
Source: Alliance of Genome Resources disease annotations
Evidence codes: IEA electronic annotation

A dilated cardiomyopathy that has material basis in mutation in the MYH6 gene on chromosome 14q11.2.

Associated genes (1):
- Mhc (Myosin heavy chain): implicated via orthology, IEA based on MYH6 (Hsa), Myh6 (Mmu)

Identifier: DOID:0110453
Synonyms: CMD1EE
Parent terms: is a monogenic disease; is a dilated cardiomyopathy
